Organism: Homo sapiens
Source: miEAA, NPInter mature

microRNAs (7):
- hsa-miR-1271-3p
- hsa-miR-182-3p
- hsa-miR-485-3p
- hsa-miR-488-3p
- hsa-miR-539-3p
- hsa-miR-9-5p
- hsa-miR-96-5p

microRNA set: NONHSAG038331
